Organism: Homo sapiens
Source: Harmonizome dataset DGIdb Drug Targets 2026
Set type: drug
Association: protein-drug associations by data aggregation and curation
Measurement: association by data aggregation

Genes (7):
- VCP (valosin containing protein)
- POLH (DNA polymerase eta)
- FEN1 (flap structure-specific endonuclease 1)
- POLI (DNA polymerase iota)
- HPGD (15-hydroxyprostaglandin dehydrogenase)
- POLK (DNA polymerase kappa)
- MAPT (microtubule associated protein tau)

Gene list: AMENTOFLAVONE
A biflavonoid that is obtained by oxidative coupling of two molecules of apigenin resulting in a bond between positions C-3 of the hydroxyphenyl ring and C-8 of the chromene ring. A natural product found particularly in Ginkgo biloba and Hypericum perforatum. (Chemical Entities of Biological Interest Ontology, CHEBI_2631)
Link: https://dgidb.org/results?searchType=drug&searchTerms=AMENTOFLAVONE
